GO term: mitochondrial tRNA wobble uridine modification
Species: Saccharomyces cerevisiae S288C
Database: Gene Ontology annotations
Description: The process in which a uridine in position 34 of a mitochondrial tRNA is post-transcriptionally modified.
Identifier: GO:0070899
Parent terms: is a tRNA wobble uridine modification; is a mitochondrial tRNA modification
Child terms with annotated genes: mitochondrial tRNA wobble position uridine thiolation (1)
Aspect: biological process
Evidence codes: IBA biological aspect of ancestor; IEA electronic annotation; IMP mutant phenotype

Genes annotated directly (2):
- MTO1 (tRNA modification protein MTO1): involved in, IMP PMID:15509579; IBA; IEA
- MSS1 (Mss1p): involved in, IMP PMID:15509579

Further genes annotated to more specific terms (1):
SLM3
